Glycosylphosphatidylinositol ethanolamine-phosphate transferase iii complex (GPI-ET-III)
Drosophila melanogaster, FlyBase gene groups

Identifier: FBgg0000620
Parent terms: subgroup of Phosphatidylinositol glycan anchor biosynthesis complexes (PIG-CPX)

Members (2):
- PIG-F (Phosphatidylinositol glycan anchor biosynthesis class F)
- PIG-O (Phosphatidylinositol glycan anchor biosynthesis class O)
